Organism: Arabidopsis thaliana
Source: Gene Ontology annotations
Aspect: biological process
Evidence codes: IEA electronic annotation

Genes annotated directly: involved in, IEA (4):
CDKB1;1, CDKB1;2, CDKB2;1, CDKB2;2

Further genes annotated to more specific terms (67):
- APC11 (anaphase-promoting complex/cyclosome 11)
- APC6 (anaphase promoting complex 6)
- APC7 (tetratricopeptide repeat (TPR)-containing protein)
- APC8 (anaphase-promoting complex subunit 8)
- ASF1B (anti- silencing function 1b)
- ASY1 (DNA-binding HORMA family protein)
- AT1G06590 (anaphase-promoting complex subunit)
- AT1G52530 (Hus1-like protein)
- AT1G69400 (Transducin/WD40 repeat-like superfamily protein)
- AT1G77620 (P-loop containing nucleoside triphosphate hydrolases superfamily protein)
- AT2G20635 (protein kinase and Mad3-BUB1-I domain-containing protein)
- AT2G40430 (Nop53 protein)
- AT3G02820 (zinc knuckle (CCHC-type) family protein)
- AT3G02860 (zinc ion binding protein)
- AT4G14970 (fanconi anemia group D2 protein)
- AT4G17760 (PCNA domain-containing protein)
- AT4G24710 (pachytene checkpoint-like protein)
- AT4G32700 (MUS308 and mammalian DNA polymerase-like protein)
- AT5G05510 (Mad3/BUB1 homology region 1)
- AT5G26640 (anaphase-promoting complex subunit 11 RING-H2 finger protein)
- AT5G39770 (Restriction endonuclease, type II-like superfamily protein)
- AT5G52950 (LIM domain protein)
- AT5G63135 (transcription termination factor)
- AT5G63690 (Nucleic acid-binding, OB-fold-like protein)
- ATIM (timeless family protein)
- ATR (Ataxia telangiectasia-mutated and RAD3-like protein)
- ATRAD17 (RADIATION SENSITIVE 17)
- ATZW10 (centromere/kinetochore protein, putative (ZW10))
- BARD1 (breast cancer associated RING 1)
- BRCA1 (breast cancer susceptibility1)
- BUB3.1 (Transducin/WD40 repeat-like superfamily protein)
- BUB3.2 (Transducin/WD40 repeat-like superfamily protein)
- BUBR1 (BUB1-related (BUB1: budding uninhibited by benzymidazol 1))
- CDC2 (cell division control 2)
- CDT1A (CDT1-like protein A)
- CDT1B (CDT1-like protein B)
- COP13 (Proteasome component (PCI) domain protein)
- COP8 (Proteasome component (PCI) domain protein)
- CSN5A (COP9 signalosome 5A)
- CSN5B (COP9-signalosome 5B)
- CYC3B (mitotic-like cyclin 3B from Arabidopsi)
- CYCA2;3 (CYCLIN A2;3)
- CYCA2;4 (Cyclin A2;4)
- DRS1 (DROUGHT SENSITIVE 1)
- EMB2757 (Transducin/WD40 repeat-like superfamily protein)
- EME1A (essential meiotic endonuclease 1A)
- EME1B (essential meiotic endonuclease 1B)
- FBL17 (RNI-like superfamily protein)
- FLP (Duplicated homeodomain-like superfamily protein)
- HUB1 (histone mono-ubiquitination 1)
- MAD1 (mitotic checkpoint family protein)
- MAD2 (DNA-binding HORMA family protein)
- MRE11 (DNA repair and meiosis protein (Mre11))
- MUS81 (Restriction endonuclease, type II-like superfamily protein)
- MYB100 (myb domain protein 100)
- MYB22 (myb domain protein 22)
- MYB88 (myb domain protein 88)
- NBS1 (nijmegen breakage syndrome 1)
- PPK1 (putative protein kinase 1)
- RAD9
- RBR1 (retinoblastoma-related 1)
- SGA2 (ASF1 like histone chaperone)
- SOG1 (NAC (No Apical Meristem) domain transcriptional regulator superfamily protein)
- SUV2 (protein dimerization)
- UBC19 (ubiquitin-conjugating enzyme19)
- UBC20 (ubiquitin-conjugating enzyme 20)
- WEE1 (WEE1-like kinase)

GO term: regulation of cell cycle phase transition
Any process that modulates the frequency, rate or extent of cell cycle phase transition.
Identifier: GO:1901987
Synonyms: cell cycle control; regulation of cell cycle transition
Parent terms: is a regulation of cell cycle process
Regulates: regulates cell cycle phase transition
Child terms with annotated genes: regulation of cell cycle checkpoint (2); negative regulation of cell cycle phase transition (41); positive regulation of cell cycle phase transition (12); regulation of mitotic cell cycle phase transition (42); regulation of meiotic cell cycle phase transition (1); regulation of metaphase/anaphase transition of cell cycle (19); regulation of cell cycle G2/M phase transition (23); regulation of cell cycle G1/S phase transition (8)
